osteosclerosis
Mus musculus, Mouse Genome Informatics, Mammalian Phenotype annotations of single-gene genotypes

abnormal hardening or eburnation (change in exposed subchondral bone in degenerative joint disease in which bone is converted into a dense substance with a smooth surface) of bone

Identifier: MP:0005422
Synonyms: bone sclerosis
Parent terms: is a abnormal bone structure

Genes whose perturbation gives this phenotype (15):
- Ncor2 (nuclear receptor co-repressor 2): Ncor2<tm1Rev>/Ncor2<tm1Rev> PMID:24191050
- Ids (iduronate 2-sulfatase): Ids<tm1Muen>/Y PMID:17876721
- Lrrk1 (leucine-rich repeat kinase 1): Lrrk1<tm1.1Smo>/Lrrk1<tm1.1Smo> PMID:23526378
- Hivep3 (human immunodeficiency virus type I enhancer binding protein 3): Hivep3<tm1Glm>/Hivep3<tm1Glm> PMID:16728642
- Fam20c (FAM20C, golgi associated secretory pathway kinase): Fam20c<tm1Lex>/Fam20c<tm1Lex> PMID:22732358
- Thra (thyroid hormone receptor alpha): Thra<tm2Jas>/Thra<tm2Jas> PMID:17327419
- Itgb3 (integrin beta 3): Itgb3<tm1Hyn>/Itgb3<tm1Hyn> PMID:10683372
- Ltbp3 (latent transforming growth factor beta binding protein 3): Ltbp3<tm1Bdvc>/Ltbp3<tm1Bdvc> PMID:11790802
- Csf1 (colony stimulating factor 1 (macrophage)): Csf1<tm1.2Sabw>/Csf1<tm1.2Sabw> PMID:21958845
- Ano5 (anoctamin 5): Ano5<em1Huyi>/Ano5<em1Huyi> PMID:30712070; Ano5<em2Huyi>/Ano5<em2Huyi> PMID:34841576
- Tnfrsf11a (tumor necrosis factor receptor superfamily, member 11a, NFKB activator): Tnfrsf11a<tm1.1Sral>/Tnfrsf11a<tm1.1Sral> PMID:33724536
- Gusb (glucuronidase, beta): Gusb<tm4Sly>/Gusb<tm4Sly> PMID:12700165
- Mitf (melanogenesis associated transcription factor): Mitf<Mi-Or>/Mitf<Mi-Or> PMID:7495310
- Amer1 (APC membrane recruitment 1): Amer1<tm1.2Nbar>/Y PMID:21571217
- Hbmd: Hbmd/Hbmd<+>
